Organism: Homo sapiens
Source: Enrichr library PFOCR Pathways 2023
Set type: genes read from a pathway figure of a published paper
Resource: https://pfocr.wikipathways.org/

Genes (13):
- STAT2 (signal transducer and activator of transcription 2)
- IRF9 (interferon regulatory factor 9)
- TNFAIP3 (TNF alpha induced protein 3)
- TYK2 (tyrosine kinase 2)
- JAK1 (Janus kinase 1)
- GLIS3 (GLIS family zinc finger 3)
- IFIH1 (interferon induced with helicase C domain 1)
- CLEC16A (C-type lectin domain containing 16A)
- CTSH (cathepsin H)
- PTPN2 (protein tyrosine phosphatase non-receptor type 2)
- STX4 (syntaxin 4)
- ERBB3 (erb-b2 receptor tyrosine kinase 3)
- BACH2 (BACH transcriptional regulator 2)

Set: PMC7080653 F1
Study: PMC7080653
